Set: Signaling events mediated by HDAC Class III Homo sapiens a7191c08-6195-11e5-8ac5-06603eb7f303
Species: Homo sapiens
Database: Enrichr library NCI-Nature 2016
Set type: genes taking part in a curated pathway
Resource: https://www.ndexbio.org/index.html#/networkset/7bc65b82-2a2f-11ed-ac45-0ac135e8bacf

Genes (26):
EP300 CREBBP HOXA10 FHL2 FOXO3 MYOD1 BAX TP53 SIRT2 SIRT1 FOXO1 FOXO4 XRCC6 MEF2D HDAC4 KAT2B TUBB2A CDKN1A SIRT3 ACSS1 ACSS2 SIRT7 H1-4 PPARGC1A TUBA1B
H4C16
